# Flatfoot

Organism: Homo sapiens
Source: Harmonizome dataset DisGeNET Gene-Phenotype Associations
Set type: phenotype
Association: gene-phenotype associations curated from genetic association studies
Measurement: genetic association by data aggregation from genome-wide association and other genetic association studies

Genes (285):
HSPG2, FGD1, ALG13, TCF4, UBE2A, MMP2, SLC16A2, FANCF, AP4M1, CDK10, BRIP1, SLX4, GAN, GDF5, HS6ST1, ARX, PTPRQ, PACS1, XYLT1, ANKRD11, GABRD, CHD8, BAZ1B, CCNK, SCN2A,
EXOC6B, FN1, MAD2L2, SCO2, AGA, AHCY, HERC1, TGFBR2, TANGO2, SLC29A3, ACTA2, RAB7A, LAS1L, GARS1, EFTUD2, MECP2, TRIM8, RAD51C, COL2A1, RAB33B, MAPK1, SALL1, TLK2, AUTS2, SEC23A,
EHMT1, ATRX, FLII, COL1A1, COL5A1, BCR, CAPN1, SCN1A, TGFB1, CLCN4, SBF1, PUF60, ZNF148, PTCH1, GLI3, NSD1, TGFB2, TSPAN7, LMX1B, SYP, PURA, DEAF1, TPM3, ATP6AP2, ZNF41,
PYROXD1, SMAD3, OFD1, TRIP4, RPS6KA3, VLDLR, FEZF1, ZNF81, RFC2, COL6A1, PTCHD1, PROK2, XYLT2, FBN1, PMM2, USP27X, COL6A2, TTN, DMD, FLNB, ANOS1, CTSC, PEX6, FANCM, GRIN2D,
CPT2, ABL1, ACSL4, TACR3, CNKSR2, HCFC1, HESX1, RAB3GAP2, ALG2, PAK3, SARS1, IL1RAPL1, RAB39B, SALL4, PRDM5, GORAB, ATP6V1B2, COL6A3, FOXG1, DACT1, FANCB, CHMP1A, VPS13B, DPAGT1, BRCA2,
PHF8, CLIP2, MYH11, MID2, PROKR2, SEMA3A, CRKL, ATP7A, ELN, REEP1, GRM1, TPM2, RYR1, CUL7, MFAP5, STAG2, HDAC8, B3GALT6, B4GALT7, HOXD10, FGFR1, SCN1B, LIFR, FTSJ1, CRLF1,
ERCC4, ASXL3, PHIP, LIMK1, GTF2IRD1, GDF6, WDR11, RAI1, DHX30, NONO, FMR1, COL5A2, ALMS1, MTOR, EP300, GRIA3, TRPS1, MED12, UPF3B, RLIM, KIF22, TGFBR1, CHD7, TRPV4, AIFM1,
DLG3, BPTF, RIN2, AGTR2, WDR19, FRMPD4, PEX1, SPRY4, COL1A2, PALB2, FANCE, ATP6V0A2, DUSP6, BSCL2, FANCD2, TGFB3, SIL1, FGF8, NDUFAF6, LONP1, ADGRV1, IARS2, AEBP1, HCN1, PLOD1,
RFT1, MGAT2, C12orf57, XRCC2, GATA4, UCHL1, COL12A1, STX1B, HUWE1, KISS1R, SLC9A7, USP9X, FANCL, B3GAT3, FLNA, ALG14, PDPN, HNRNPH2, SLC39A13, ZNF469, ALDH18A1, FANCA, NSMF, IQSEC2, UBE2T,
DCC, GTF2I, RFWD3, LMNA, GFPT1, BRCA1, DPM3, AP4E1, MAT2A, ZNF711, TRIO, FLI1, CHST3, PIEZO2, MYPN, CCDC141, KCNH1, FBXO11, FGF17, MED13L, FANCC, TBX4, MYLK, IL17RD, PYCR1,
AP4B1, CACNA1A, ATP6V1E1, CREBBP, FKBP14, TBL2, SKI, PRKG1, SPRTN, CHCHD10, FOXE3, GDI1, ATR, LOX, FANCG, ADNP, EXT2, ARHGEF6, RAD51, AMMECR1, FLRT3, BRWD3, GABRG2, GMPPB, MYH7,
SOX10, CUL4B, FANCI, STEEP1, CANT1, CHAT, SELENON, ZDHHC9, SCN9A, AP4S1

Link: https://www.disgenet.org/browser/0/1/0/C0016202
